L-homoserine biosynthetic process
Escherichia coli K-12, Gene Ontology annotations

The chemical reactions and pathways resulting in the formation of homoserine, alpha-amino-gamma-hydroxybutyric acid.

Identifier: GO:0009090
Synonyms: homoserine anabolism; homoserine biosynthesis; homoserine formation; homoserine synthesis
Parent terms: is a amino acid biosynthetic process; is a L-homoserine metabolic process; is a non-proteinogenic amino acid biosynthetic process
Aspect: biological process
Evidence codes: IBA biological aspect of ancestor; IDA direct assay; IEA electronic annotation

Genes annotated directly (5):
- asd (aspartate-semialdehyde dehydrogenase): acts upstream of or within, IDA PMID:14726201 | involved in, IDA PMID:11368768; IBA
- lysC (aspartate kinase III): acts upstream of or within, IDA PMID:6249791 | involved in, IBA
- metL (fused aspartate kinase/homoserine dehydrogenase 2): acts upstream of or within, IDA PMID:4889171 | involved in, IBA; IEA
- thrA (fused aspartate kinase/homoserine dehydrogenase 1): acts upstream of or within, IDA PMID:11368768 | involved in, IBA; IEA
- usg (putative semialdehyde dehydrogenase Usg): involved in, IBA
